# GO0006607 nls bearing substrate import into nucleus

Organism: Homo sapiens
Source: miEAA, miRWalk GO mature

microRNAs (58):
hsa-miR-186-5p, hsa-miR-29a-3p, hsa-miR-106a-5p, hsa-miR-125a-5p, hsa-miR-34a-5p, hsa-miR-26b-5p, hsa-miR-30a-5p, hsa-miR-93-5p, hsa-miR-484, hsa-miR-196a-5p, hsa-miR-320a-3p, hsa-miR-193b-3p, hsa-miR-200b-3p, hsa-miR-1296-5p, hsa-miR-372-3p, hsa-miR-1226-3p, hsa-miR-92a-3p, hsa-miR-98-5p, hsa-miR-744-5p, hsa-miR-301a-3p, hsa-miR-16-5p, hsa-miR-192-5p, hsa-miR-1236-3p, hsa-miR-181b-5p, hsa-miR-1-3p,
hsa-miR-149-5p, hsa-miR-766-3p, hsa-miR-423-5p, hsa-miR-124-3p, hsa-miR-18a-3p, hsa-miR-302d-3p, hsa-miR-99b-5p, hsa-miR-222-3p, hsa-miR-148b-3p, hsa-miR-92b-3p, hsa-miR-24-3p, hsa-miR-17-3p, hsa-miR-455-3p, hsa-let-7e-5p, hsa-miR-615-3p, hsa-miR-125b-5p, hsa-miR-103a-3p, hsa-let-7b-5p, hsa-miR-1229-3p, hsa-let-7a-5p, hsa-miR-326, hsa-miR-155-5p, hsa-miR-221-3p, hsa-miR-378a-3p, hsa-miR-375-3p,
hsa-miR-100-5p, hsa-miR-128-3p, hsa-let-7d-5p, hsa-miR-324-5p, hsa-miR-877-3p, hsa-miR-7-5p, hsa-miR-429, hsa-miR-342-3p
